Organism: Mus musculus
Source: Enrichr library MGI Mammalian Phenotype 2017
Set type: genes associated with a phenotype

Genes (14):
Birc3, Cyp19a1, F2r, Ifng, Ikzf1, Il2, Lipa, Prkdc, Rnf128, Ryr2, S1pr3, Smad3, Sphk1, Tcra

Gene list: MP:0008466 enlarged mesenteric lymph nodes
